morphogenesis of a branching structure
Danio rerio, Gene Ontology annotations

The process in which the anatomical structures of branches are generated and organized. A branch is a division or offshoot from a main stem. Examples in animals would include blood vessels, nerves, lymphatics and other endothelial or epithelial tubes.

Identifier: GO:0001763
Synonyms: branching morphogenesis
Parent terms: is a anatomical structure morphogenesis; is a multicellular organismal process
Child terms with annotated genes: branching morphogenesis of a nerve (3); morphogenesis of a branching epithelium (14)
Aspect: biological process
Evidence codes: IEA electronic annotation; IMP mutant phenotype; ISS sequence or structural similarity

Genes annotated directly (7):
- plxna1a (plexin A1a): involved in, IEA
- sema3ab (sema domain, immunoglobulin domain (Ig), short basic domain, secreted, (semaphorin) 3Ab): acts upstream of or within, IMP PMID:15239959
- plxna3 (plexin A3): involved in, IEA
- plxna2 (plexin A2): involved in, IEA
- tcf21 (transcription factor 21): involved in, ISS
- fignl2 (fidgetin like 2): involved in, IMP PMID:33585441
- plxna4 (plexin A4): acts upstream of or within, IMP PMID:15229183 | involved in, IEA

Further genes annotated to more specific terms (13):
sema3aa, spns2, igfbp7, nrarpb, btbd7, plekhh1, fgf1a, vegfaa, gdnfa, sema6ca, nrarpa, sars1, hs6st2
